# hypomyelinating leukodystrophy 23

Organism: Homo sapiens
Source: Alliance of Genome Resources disease annotations
Evidence codes: IAGP association of genotype and phenotype; IEA electronic annotation

A hypomyelinating leukodystrophy characterized by ataxia, deafness, liver dysfunction, and dilated cardiomyopathy that has material basis in homozygous mutation in the RNF220 gene on chromosome 1p34. This disease results in death in the first or second decade of life.

Associated genes (1):
- RNF220 (ring finger protein 220): implicated, IAGP | implicated via orthology, IEA based on Rnf220 (Dme)

Identifier: DOID:0070397
Synonyms: HLD23; Hypomyelinating Leukodystrophy 23 with Ataxia, Deafness, Liver Dysfunction, and Dilated Cardiomyopathy
Parent terms: is a autosomal recessive disease; is a hypomyelinating leukodystrophy
